positive regulation of kidney development
Rattus norvegicus, Gene Ontology annotations

Any process that increases the rate, frequency or extent of kidney development. Kidney development is the process whose specific outcome is the progression of the kidney over time, from its formation to the mature structure. The kidney is an organ that filters the blood and excretes the end products of body metabolism in the form of urine.

Identifier: GO:0090184
Parent terms: is a positive regulation of developmental process; is a positive regulation of multicellular organismal process; is a regulation of kidney development
Regulates: positively regulates kidney development
Child terms with annotated genes: renal vesicle induction (3); positive regulation of metanephros development (3); positive regulation of metanephric cap mesenchymal cell proliferation (1); positive regulation of glomerulus development (5)
Aspect: biological process
Evidence codes: IEA electronic annotation; IMP mutant phenotype; ISO sequence orthology; ISS sequence or structural similarity

Genes annotated directly (4):
- Ednra (endothelin receptor type A): involved in, IMP PMID:19270827
- Foxd1 (forkhead box D1): involved in, ISS; ISO
- Sox8 (SRY-box transcription factor 8): involved in, ISS; IEA; ISO
- Sox9 (SRY-box transcription factor 9): involved in, ISS; IEA; ISO

Further genes annotated to more specific terms (7):
Myc, Nog, Ppp3ca, Ret, Wnt4, Agtr2, Pax2
